Organism: Mus musculus
Source: MSigDB 2026.2.Mm, Mammalian Phenotype Ontology

Members (5):
Dync2li1, Fgfr1, Foxa2, Kat2a, Ppp1r35

Gene set: MP_ABNORMAL_CHORDAMESODERM_MORPHOLOGY
any structural anomaly of the area of axial mesoderm that develops into the notochord
Exact source: MP:0012271
